cardiolipin acyl-chain remodeling
Homo sapiens, miEAA, miRPathDB GO Biological process mature

microRNAs (2):
- hsa-miR-124-3p
- hsa-miR-130a-3p
